Organism: Rattus norvegicus
Source: Gene Ontology annotations
Aspect: biological process
Evidence codes: IBA biological aspect of ancestor

Genes annotated directly (1):
- Dhdds (dehydrodolichyl diphosphate synthase subunit): involved in, IBA

GO term: polyprenol biosynthetic process
The chemical reactions and pathways resulting in the formation of polyprenols, prenols with more than 4 isoprenoid residues, which may be all-trans, or a mixture of cis and trans.
Identifier: GO:0016094
Synonyms: polyprenol anabolism; polyprenol biosynthesis; polyprenol formation; polyprenol synthesis
Parent terms: is a isoprenoid biosynthetic process; is a polyprenol metabolic process; is a alcohol biosynthetic process
